# atypical hemolytic-uremic syndrome

Organism: Caenorhabditis elegans
Source: Alliance of Genome Resources disease annotations
Evidence codes: IEA electronic annotation

A complement deficiency that is characterized by mechanical hemolytic anemia, thrombocytopenia, and renal dysfunction.

Associated genes (1):
- W01C8.5 (DM13 domain-containing protein): implicated via orthology, IEA based on THBD (Hsa)

Identifier: DOID:0080301
Synonyms: atypical hemolytic-uremic syndromes; FAMILIAL ATYPICAL HEMOLYTIC-UREMIC SYNDROME; Nonenteropathic HUS; Non Shiga Like Toxin Associated HUS; Non Stx Hus
Parent terms: is a hemolytic-uremic syndrome; is a complement deficiency
